Organism: Homo sapiens
Source: DisGeNET, all sources
Class: Disease or Syndrome

Score below 0.1, mostly text-mined (23):
TLR4 ALAS2 AMBP ARSB CXCR1 ACP3 IL6 CXCL8 IRF3 REG3A CCL2 TLR2 ASAP2 MRPS30 PAPOLA PDAP1 TUSC2 ASAP1 DDX41 MTPAP SIGIRR RNASE7 TIRAP

Disease: Asymptomatic bacteriuria
UMLS: C0262380
